Organism: Mus musculus
Source: Gene Ontology annotations
Aspect: biological process
Evidence codes: IEA electronic annotation; ISO sequence orthology; ISS sequence or structural similarity

Genes annotated directly (1):
- Cartpt (CART prepropeptide): involved in, ISS; IEA; ISO

GO term: positive regulation of epinephrine secretion
Any process that activates or increases the frequency, rate or extent of the regulated release of epinephrine.
Identifier: GO:0032812
Synonyms: positive regulation of adrenaline secretion; up regulation of epinephrine secretion; up-regulation of epinephrine secretion; upregulation of epinephrine secretion
Parent terms: is a regulation of epinephrine secretion; is a positive regulation of catecholamine secretion
Regulates: positively regulates epinephrine secretion
